Acute myeloid leukemia
Homo sapiens, miEAA, miRPathDB KEGG mature

microRNAs (79):
hsa-let-7a-5p, hsa-miR-101-3p, hsa-miR-1199-3p, hsa-miR-124-3p, hsa-miR-125a-5p, hsa-miR-125b-5p, hsa-miR-126-3p, hsa-miR-1268a, hsa-miR-1268b, hsa-miR-138-5p, hsa-miR-139-5p, hsa-miR-143-3p, hsa-miR-145-5p, hsa-miR-146b-5p, hsa-miR-148a-3p, hsa-miR-148b-3p, hsa-miR-152-3p, hsa-miR-155-5p, hsa-miR-15a-5p, hsa-miR-15b-5p, hsa-miR-16-5p, hsa-miR-181a-5p, hsa-miR-184, hsa-miR-193a-3p, hsa-miR-193a-5p,
hsa-miR-195-5p, hsa-miR-196b-3p, hsa-miR-196b-5p, hsa-miR-199a-5p, hsa-miR-19a-3p, hsa-miR-200b-3p, hsa-miR-200c-3p, hsa-miR-2054, hsa-miR-206, hsa-miR-221-3p, hsa-miR-223-3p, hsa-miR-224-5p, hsa-miR-23b-3p, hsa-miR-27a-3p, hsa-miR-29a-3p, hsa-miR-29b-3p, hsa-miR-30a-3p, hsa-miR-30d-3p, hsa-miR-30e-3p, hsa-miR-3134, hsa-miR-3157-5p, hsa-miR-330-5p, hsa-miR-34a-5p, hsa-miR-365a-3p, hsa-miR-378a-3p,
hsa-miR-3919, hsa-miR-422a, hsa-miR-424-5p, hsa-miR-429, hsa-miR-448, hsa-miR-449a, hsa-miR-451a, hsa-miR-4632-3p, hsa-miR-4643, hsa-miR-4691-3p, hsa-miR-4789-3p, hsa-miR-487b-3p, hsa-miR-494-3p, hsa-miR-497-5p, hsa-miR-503-5p, hsa-miR-550a-3p, hsa-miR-585-3p, hsa-miR-642b-5p, hsa-miR-663a, hsa-miR-668-3p, hsa-miR-6764-3p, hsa-miR-6824-3p, hsa-miR-6838-5p, hsa-miR-6853-5p, hsa-miR-7-5p,
hsa-miR-708-5p, hsa-miR-891b, hsa-miR-892b, hsa-miR-9-3p
